Cell type: myofibroblast, small intestine
Species: Homo sapiens
Database: Human Reference Atlas ASCT+B tables
Located in: Lamina propria/Gut associated lymphoid tissue (GALT)
Organ: small intestine

Gene markers (4):
- ACTG2 (actin gamma 2, smooth muscle)
- CNN1 (calponin 1)
- DES (desmin)
- TP53I3 (tumor protein p53 inducible protein 3)
